Organism: Mus musculus
Source: miEAA, NPInter mature

microRNAs (5):
- mmu-miR-7b-5p
- mmu-miR-707
- mmu-miR-668-3p
- mmu-miR-7a-1-3p
- mmu-miR-1967

microRNA set: Sike1
